# Batf3 (basic leucine zipper transcription factor, ATF-like 3)

Organism: Mus musculus
Source: TFLink, small-scale evidence

Targets (1):
- Irf8 (interferon regulatory factor 8): chromatin immunoprecipitation assay, inferred by curator [GTRD, TRRUST]; PMID 29087512, 26054719, 27924024
